Organism: Homo sapiens
Source: ChEA3 tissue library, brain
Content: genes co-expressed with the factor in samples of this tissue

Co-expressed genes (300):
IGF2BP1, ILF3, HNRNPA1, TCF3, YBX1, RPS3, LMNB1, EEF1A1, MDK, TEAD2, TUBB, HNRNPA2B1, NONO, PTBP1, NES, RPLP0, RACK1, TRIM71, MCM7, DEK, RPL18A, RAN, UHRF1, H3-3A, HMGN1,
LMNB2, TMPO, GLI3, IGF2BP2, HNRNPC, HNRNPAB, NASP, HNRNPF, RCC2, CENPV, ODC1, APEX1, RPL10A, IGDCC3, RPL8, TSPAN18, SNRPB, MACROH2A2, PABPC1, HNRNPD, RANBP1, JPT2, SMARCC1, PARP1, SERBP1,
HMGB3, NCAPD2, SRSF7, RPS17, TMEM97, EIF4A1, H2AX, RPS5, MSI1, SUMO2, HNRNPM, RNASEH2A, RP11-271K11.6, HMGB2, CHD4, NOTCH3, RP11-649E7.8, RPSA, CD24, NPM1, DHX9, RPL3, MARCKSL1, RPL30, POLD1,
KHDRBS1, CKS1B, PDLIM1P3, RBMX, RPL18, PHGDH, FZD2, RPS13, PRMT1, RPL11, RP11-377K22.2, AURKB, RPS25, PRR23B, CHD7, MCM4, RPL19, HMGA1, PTMA, PCNA, HMGN2, CDC25A, RPL36, PRR23A, PRKDC,
RPL15P4, PGD, NUP62, TRGV2, SFPQ, AHCY, BIRC5, RPL35, ISYNA1, ZNF618, EEF1B2, EIF3L, SNRPF, NSD2, CBX1, MKI67, BOC, MCM3, NAP1L1, ILF2, HNRNPU, HCFC1, HNRNPR, FUS, RPS16,
VANGL2, RPL5, RPL29, NUCLEOLIN, RPL4, SIVA1, SNRPD3, EZH2, RPL12, CENPU, BTF3, RP11-267D19.2, RPS20, RPS23, SAE1, TPX2, RPS2, BAGE5, DHFR, RPL7A, SMARCA4, SMARCD1, RPL35A, FBL, RPS18,
MACROH2A1, KDM1A, RPL14, NOTCH1, OR11M1P, UBE2I, DNMT1, RPL27, SNRPD1, SNRPA, SSRP1, CBX3, RPL23A, RPL6, SOX3, CTB-63M22.1, ERH, TYMS, SOX1, RPS10, GINS2, SNRPD2, NDUFC2-KCTD14, RPS15, FGFBP3,
GJC1, SMO, ZNF90, RPL17, NME4, RPL32, HNRNPH3, DTX4, TMEM258, CARHSP1, KRT18P62, MRGPRX4, SNRPFP4, SRSF2, RP5-1155K23.4, KIF2C, LIG1, CCT6A, H2AZ1, HSPD1, TRA2B, RPL24, RPS15A, GMNN, NXN,
SINHCAF, TUBA1B, ANP32B, PHB2, SKP2, RPL10, MYCN, RP11-184J23.2, LBR, SEPHS1, RPS27, ARID1A, MAD2L1, EWSR1, FGFR1, SFRP1, CTCF, GTSE1, COL2A1, ZWINT, SDK2, JPT1, HES4, CCT5, LAPTM4B,
RPLP2, SRSF9, KIF22, MYBL2, CTC-327F10.1, IGF2BP3, CPXM1, SFRP2, NACA, RPS21, DPYSL5, RPS11, EFNB1, RBM3, ZFP36L1, ANAPC11, RP11-11A9.1, EIF3H, SOX12, PCBP1, LOC401913, PSMA7, RRM2, ECEL1P3, NT5DC2,
RPS26, DRAXIN, LAMA1, CENPO, RP11-621K7.1, SELENOH, HNRNPA3, RCC1, RP11-122G18.9, TMA7, RPS6, RPL13A, CRABP2, ADAMTS7, LIN28B, TRIM28, PFAS, MEX3A, UBE2S, CENPW, RP4-801G22.3, FAM110A, FBN3, RPS7, BMP10,
PPP4C, HDAC2, RCOR2, RPL23, KIFC1, SKA3, UBQLN4P2, RTRAF, PIMREG, PIGL, DDAH2, RP4-753D5.3, TONSL, RPL36A, LOC102724594, CHTF18, DBN1, CD276, LSM4, SRSF1, PA2G4, OR51D1, AF254982.2, NME2, NEDD9

Transcription factor: CBX2 (chromobox 2)
